Organism: Homo sapiens
Source: ChEA3 tissue library, liver
Content: genes co-expressed with the factor in samples of this tissue

Co-expressed genes (300):
PHKBP2, TRBV29OR9-2, PDCL2P2, TRAV34, KB-1410C5.1, CH17-219N22.1, RP11-740N7.3, TREML5P, TRAV40, TRAJ17, RP11-349A22.2, RP11-347C12.9, RP11-621H8.1, CYCSP43, TRAJ26, MTCO2P33, TRAJ21, MTND4LP9, ZC2HC1B, HMGB3P1, TRAJ6, AADACL2, TRAJ13, RP11-447L10.1, TRAJ12,
RP11-318G8.1, RP1-144C9.2, ZP2, LSM1P1, RP11-317N8.4, MRPL57P8, RP3-425P12.4, RP11-15H20.2, RP11-270F18.2, AC011742.3, MYL6BP1, RPL7AP2, RP11-12D24.6, CUL4AP1, RP11-146D12.6, RP11-327I22.3, RPL12P47, SUMO2P14, TRAJ7, TRAV12-1, RP11-479F13.1, AC073069.2, AL358113.1, RP11-676M6.1, MRPL51P2,
GJE1, RP11-767L7.2, RP11-472F19.1, SPDYE22P, TRIM39-RPP21, DPY19L1P2, RP11-613C6.4, BANF1P1, RP11-212D19.5, TRAJ27, AC007327.6, RAD23BP1, FAM25EP, RP11-536P16.2, MTCO3P29, RP11-106E7.1, CTD-2124B8.2, HSPA8P6, RP11-410C4.2, RP11-90E9.1, OR5B21, RPL35AP3, RP11-762B21.5, TRIM51, PHB1P7,
OR5AU1, CYCSP24, CTC-325H20.7, AC024937.2, SETP17, EBAG9P1, CIMIP7, SETP2, RP11-51L5.5, RP11-330C7.3, RP5-877J2.1, RP11-109N23.1, NDFIP1P1, GLDCP1, CYP51A1P3, UBTFL10, KATNBL1P2, RPS27P1, OR5AK4P, RP11-157L3.3, RP11-550A18.1, RP11-472I20.6, HERC2P7, SUMO2P8, HSBP1P1,
RP11-484D2.3, RP11-120K18.3, AP000445.1, RP11-263C24.3, BRWD1P3, CTD-2545G14.2, RP11-1074O12.1, SRD5A3P1, RP3-525L6.2, RP11-277I20.2, HMGB4, AP000654.5, GJD4, LAGE3P1, AMPD1, RP11-1006G14.3, ANKRD34C, VN1R28P, RPS27P16, RP11-640N20.8, RP11-829H16.5, HNRNPA1P20, AC004022.7, RP11-750I4.2, RP11-6J24.3,
SYF2P2, COX6A1P3, OR7E100P, KB-1205A7.1, RP11-439M15.1, AC121251.1, RPL31P58, CTB-47B11.1, PTP4A1P7, RP11-392A14.9, INSM2, RP4-612C19.2, IMMP1LP1, RP11-332O19.2, HSPE1P7, RP3-399J4.4, RP11-96O20.4, AC096921.2, FREY1, CTD-2560C21.1, CTD-2522E6.4, PSMD7P1, OCM, RP11-337A23.5, RP11-589M4.2,
DPY19L2P4, OR2A3P, AC090945.1, RP11-317F20.2, CTC-461H2.2, TRGJ1, TRGJ2, SLC2A3P4, RP5-1147A1.2, RP11-405L18.4, MTND3P23, CTAGE7P, RPL23AP23, SUMO2P19, RP11-160A9.3, ADCYAP1R1, RP11-478C6.4, RP11-384A12.1, RP4-612C19.1, ZMYND19P1, HMGB3P4, RPL23AP72, RP11-927P21.12, RP11-384C12.1, FUT5,
RPS26P43, CIMAP2, RP4-607J2.1, CBX5P1, RP11-815I9.5, MTND6P5, LUZP6, RPL19P14, RPS16P5, RP11-57C19.6, DPRXP3, AC006028.11, RPL36AP15, MTDH, PRADC1P1, UBE2D3P2, DHRS4L1, PKMP3, RP5-837J1.1, TNR, ZNF33BP1, CTD-2540L5.9, AL022237.3, CCNJP2, FABP7P1,
TTLL13, RNF152P1, CTD-3236F5.1, SNX19P3, KCNJ5-AS1, CH17-472G23.1, PHKA1P1, RCC2P7, TUBB8P1, THAP12P7, RP11-218C23.1, SEPTIN7P5, PHB1P19, RP11-5P18.1, HMGB3P9, RP1-261D10.1, RP11-351O1.4, RPL21P23, NNMT, RP11-87N3.6, EIF2S2P3, KLF4P1, OSTCP8, ATP5MGL, RPS26P8,
PPEF2, AC017035.2, RP11-185N2.1, GFRA2, GLYATL3, PEBP1P2, UBA52P8, KB-1396H2.2, NRTN, RP11-184C23.4, RP11-640N20.6, ADGRA1, MAK, RP11-212D19.4, CDC42P1, HMGN1P3, RP11-280O24.3, MTATP6P11, CRYBA1, MMP21, MTND5P28, AC087350.1, RP11-96F8.1, RPS26P45, TYW1,
BAZ1A, RP11-157L3.11, MTCO3P11, BSND, RPSAP15, RBMX2P3, RP11-374M1.7, RP11-80I15.1, MTCO3P21, RP11-707O23.5, RP11-299L17.1, RP11-201O14.2, KCNS2, RP11-320L11.2, RP11-271C24.3, RP11-31H5.1, RP5-908D6.1, RP11-68I18.2, RP11-72M10.4, AC087163.2, RP11-346I3.2, SOX10, HSPE1P19, HORMAD2, ZKSCAN8P2,
RP11-568K15.2, RP11-526D8.11, NLRP9, H2AZP5, RP11-162G10.1, RPLP1P11, RP1-267D11.1, GPR31, GOT2P5, OR2D3, AC004022.8, AIMP1P1, RPF2P1, RP1-152L7.8, RP11-618M23.1, RPL5P28, GXYLT1P3, RP11-362F19.2, PFN1P12, IGBP1P1, CIBAR2, RP11-97O12.3, WDR82P2, CTD-2501B8.1, RP11-442P12.2

Transcription factor: ARGFX (arginine-fifty homeobox)
